Gene list: negative regulation of cell fate specification (GO:0009996)
Species: Drosophila melanogaster
Database: FlyEnrichr library GO Biological Process 2018
Set type: genes annotated to a Gene Ontology biological process

Genes (16):
aop, aos, bun, chm, chn, Delta, ed, eya, heca, N, S6kII, salm, sty, Su(H), ush, wg
